# meningothelial meningioma

Organism: Homo sapiens
Source: Harmonizome dataset DISEASES Text-mining Gene-Disease Association Evidence Scores
Set type: disease
Association: gene-disease associations from automated text-mining of biomedical literature
Measurement: association by text-mining

Genes (25):
GPM6B, PRELP, PTPRZ1, NECTIN1, NF2, HAVCR1, DSP, SFRP1, GFAP, MGMT, APC, MIB1, ENO2, S100A9, FASN, NKX2-1, F8, MYC, SST, TERT, EPO, MEN1, TP53, KRT7, ERBB2
